Organism: Homo sapiens
Source: Enrichr library Rummagene signatures
Set type: gene sets mined from supplementary tables of open-access papers
Resource: https://rummagene.com/

Labelled down (1072):
SLC35F1 ADAM23 SH3GL2 INPP5D IFI27L1 CALM2 TCF4 AP3B2 ENTPD3 UNC5B ZIC2 ANTXR1 COL14A1 UBE2L6 CENPI DTNA PDE5A ABCA12 FRMD5 JAKMIP2 GPRIN1 FAM167A VIT NOL4 SULT4A1
SCG5 FAM171B CDKN2D RIMKLB SYTL3 CAND2 PNMA3 NETO2 SPARCL1 BMAL2 GPR19 RDH10 UHRF1 UCHL1 C1QL1 MCAM DUSP26 DMD ABLIM2 SLC16A14 NEUROD4 SLC12A4 PSG1 HOXB2 PNMA1
KCNH8 HTATSF1 ADAM19 CFAP74 TMEM35A SCGN NUF2 CBFA2T2 GPC5 STMN1 STAP1 JAKMIP1 CALHM5 PRKD3 TEAD1 PRRG4 TSPAN7 CDC7 SEMA3A TUBA1B SH3PXD2A RUMY3 LHFPL6 PAM PHF21B
SLC9A6 DYNC1I1 CPLX2 DLGAP5 TUBAL3 ZDBF2 THBS2 NPPA KIF26A ANXA2 SOBP PLLP DNER CCNE2 COL4A2 STXBP5L PRC1 RCAN1 ANKRD6 PROX1 COL22A1 PLEKHG4 PHYHIPL RAD51AP1 ALDH1A1
H3-3A EFHD2 GRIK1 USP41P ACAA2 TUBB3 GRIK3 SLC26A9 ARMCX2 BMP8B TRIM9 CIART PCYT1B BTBD3 RIMBP2 MEX3B KATNAL1 SLC35D3 FOXP2 LYPD1 ADCY2 ADCY1 ENAH PTHLH SVBP
ANO5 OPTN NFASC SV2A PPP1R14C SRRM4 ZNF711 CLVS1 PRPH2 NELL1 GSN GAS6 TNFRSF11B RUNDC3A SNAP25 RPRM ANXA2P2 CAMK1D PCP4 APP MYBL1 TPH1 SYT1 CEACAM7 PMAIP1
CADM1 TMEM169 NRP2 BEND7 GPC3 SLC4A11 ERICH3 HES6 SPAG11B KRT5 POU3F2 PLXND1 MANEAL EEIG2 GSTP1 CHN1 RIBC2 CDCA8 PSG7 TIAM1 MTUS2 CENPF LRATD1 CAMTA1 NRCAM
ISL1 ELF4 CPNE2 RHBDL3 TNS1 GLT8D2 TMEM181 SCN3A SAMD12 PRSS3 SCGB2A1 GNAO1 HOXB9 CACNA2D3 GPM6B GNAZ RTP4 CXCL3 S100A9 FSTL5 LCA5 E2F1 ESPL1 BCL2 PER3
MCM6 THBD CYP4B1 KLF5 PEG10 SMC2 MBNL3 SIX1 PAK5 GAB2 ICAM2 SPTB AMPH ST18 NCALD TMEM47 CORO1C ANK2 PTPRN2 HHEX LMO3 SMOC1 PSMC3IP STMN3 KCND2
KCNK5 TTC9 GABRB3 KCNH2 GPX7 ENO3 TFCP2L1 VCAN STX1A CKAP2L TOX3 GPC6 POPDC1 RAB2B CLSPN RBMS1 KLF10 OLFM1 ITGB6 ACYP1 COTL1 CEACAM6 ETV5 SESTD1 IFI27L2
TAGLN3 BEND5 CDKN2A KCTD16 UBE2C CXCR4 ANK1 LGALS3BP ICA1L MAPRE2 GNG2 KIF14 L3MBTL4 INPP1 FGFR2 ABAT HOXD10 DNAJC6 POLR3GL PRSS3P2 TTC39B PEX5L BAALC CXCL17 RASL10B
LMNB1 REEP2 TRIM38 CEP55 ELOVL4 ATP1B1 SORBS1 KCNK9 FRZB DCX BEX2 LPCAT1 VASH1 ID1 NEB ANP32E CCDC150 KCNMB2 SLC26A7 PNMA5 PBX3 STARD9 TPPP3 NTN1 LRRCC1
GRAMD1B CEACAM21 KPNA2 GSDME IP6K3 COQ10A SLITRK6 SERPINF1 ZNF750 CACHD1 IL23A TFAP2B CIT NMNAT2 LRRC10B PLD5 PDE4DIP REV3L CHGB GADD45A SRRM3 DISP2 STX2 LPGAT1 ID4
SKAP1 SLC17A6 STOX2 IFIT3 VOPP1 LY96 POU2AF1 ALDH1L2 BSN SLFN13 NUAK1 RNASEH2A SDC4 AP1S2 APOBEC3H HOXB8 PDLIM1 SOX5 MUC1 IGF2BP3 SHISAL1 AGPAT4 PPM1L GCNT3 LFNG
SYT11 RAD21 CEMIP PSG6 NHS PYHIN1 SCRN1 RND3 HOXD1 E2F7 ALKAL1 PITPNM2 ID2 PLEKHG5 IER5 KIF26B SUSD4 NCAPG CYRIB EFR3B PCDH8 STIL PGM2L1 TMEFF1 KRT40
TMEM100 ARHGAP23 SH3RF3 HMGB3 SLC36A4 JAM3 DDX12P TSPAN12 PLS1 DPYSL5 HPSE KANK4 SOCS3 SERPINB1 MTSS1 CPM TLR1 MCM4 SMC4 STING1 DBNDD2 SYP KCNK10 HSPB8 NCOA7
SMAD9 RNF183 NPTX1 RIMS2 CNRIP1 ARHGEF19 ETS2 HOXB6 FCRL5 OGDHL HFE PSG8 MAP2 DSCC1 UMODL1 VAT1L CCDC82 RET PSG3 CTHRC1 EFNA5 SALL2 NEXMIF ARHGAP24 SMC1B
CEL WNT11 TSHZ2 DLL4 AGT KIF18B TOP2A MYT1 FCRL3 PELI2 CXXC4 FAM184A RGS17 IVNS1ABP CHD7 SNTG2 MUC16 ST6GALNAC4 H3-5 USP18 DONSON EPHB2 NRSN1 ARHGEF40 MAST1
NRXN1 DERA WDR49 TMEM163 SCN8A ELMO1 SRGAP1 DUSP10 NMU ERC2 SEL1L3 CHRNA3 TUBB2B RFC4 ASTN1 PRDM5 PBX1 PHYHD1 IRF1 STXBP1 CHL1 FLRT1 STRA6 SEZ6L LAMP3
MAP1B DTL EYA1 GALNT6 ADAMTS14 RIPPLY2 ACSL4 JHY LGR5 CEP192 MFSD2A PHACTR3 ISLR2 SH3BP5 PGBD5 DDX11 HOXD8 DEK CNKSR3 MMP16 RTL5 TMEM158 GAB4 PLEKHA1 CCDC88A
TSPAN11 KIF18A NASP KCNA1 SAAL1 GAD1 LGI2 FLI1 MFAP2 LRP4 LMCD1 S100A4 LRRC8C RIMKLA ASCL1 NELL2 NFATC2 DEPP1 GPC4 CHST11 PALM2AKAP2 LHX2 KCNH3 SERTAD4 IGFBPL1
ECHDC1 CNTNAP2 SPC25 RTKN2 NNT PTPRH PCBP3 FOXJ1 B4GALT5 ARL6IP6 MACC1 HOXD13 WEE1 WSCD1 DEPDC1B CCN6 ZDHHC13 ZIC5 SANBR ADAMTS18 PLEKHH2 SGPP2 DLGAP1 AGPS DDC
SIX2 CDCA7 TCERG1L MATN2 S100A2 CNPY4 DLX6 INSM1 UCP2 RECQL RASSF6 TTK RABGAP1L SVOP GGH ARHGEF7 PTTG3P TMPRSS3 FGF12 TGFBI NALF1 ERICH5 SYN2 SCN2A MAL
MUC15 PHTF1 SPX PLCL2 SIPA1L2 NANOS1 MSANTD3-TMEFF1 CLSTN2 CNN3 ATP2A3 DNAJC12 RASSF5 RAB34 AJAP1 GINS2 GPX2 CDH2 EPHB1 MET KLF12 CDC25B LSAMP ADCY5 JSRP1 SPAG11A
ID3 TPX2 CACNA2D2 IL17RB HEY1 RUNX1T1 TMPRSS4 OSBPL3 AKIRIN2 SGO1 SEZ6L2 DPYSL3 PCDH18 TREM1 GLRB ENO2 KCNJ6 SLC34A2 PITPNC1 GFI1 GPRC5B UNC80 CFAP61 LRRN2 KRT80
SNCAIP RASL11B MCOLN3 PIP5K1B NBEA SEC11C IKZF3 INHBE ADGRL3 APOBEC3F RHOJ GPR158 CIBAR1 L1CAM DRD1 CDKAL1 KIF2A CNR1 TMSB4X CXCL2 PSG4 ANGPTL2 ZDHHC22 EXO1 SCN9A
POU4F1 TP53BP2 SULF1 NR3C1 DDX11L8 SV2B TMEM108 TAGLN2 SH3BGRL TET1 STK32A CABP7 KIF19 FCHSD2 NOVA1 WFDC2 TMPO STEAP3 ST6GALNAC2 CDKN2C CLIC4 CRMP1 ASPM SCGB2A2 FOXD2
LPL CBLN2 RBP1 FYN KCNS3 AMIGO2 SFRP1 SLF1 SCG3 TMEM74 NTF3 PAFAH1B3 IGSF3 MPP1 NYNRIN FCGBP MGAT5B CPNE8 NAB1 HTR2B SYDE2 DNMT1 ZWINT FAR1 SGCB
GRM8 CD55 SNX7 DLL1 PLCE1 PSIP1 APOBEC3G CORO2B BDKRB1 LRP2 ANO9 BMAL1 BMP8A SOX2 CEACAM5 CENPK RNF182 ATF3 UBASH3B PLSCR1 KIT NEK2 TEKT2 DOK6 PGF
IGSF10 PRSS16 TMEM145 ARSJ KLK12 FGF9 KHDRBS3 FBXL16 NMI XCL1 WIPF1 RUMY4 SGCE RGS16 MCUB TMEM150C TYMS OSBPL6 TUBA1C KLHL2 IGFBP5 PLP2 CERK NFE2L2 NAV2
DSCAML1 TIMP3 RUMY1 APBB1 SPARC DOCK3 HTATIP2 MNS1 ADAM28 RFX2 KRT86 HECW2 DNALI1 INA PLXNA2 SCG2 TLE2 HS3ST1 MLF1 KIF2C GRIK2 HOXB5 HMGN5 PROM1 SATB1
NRM CACNA1C RBP2 CLIC6 DUSP4 FAM13A CEACAM1 PHLDB2 MELK KCTD12 ETS1 TOX EID2B CEP170 SKA1 DUSP6 TMEM176B TRPC1 ZMAT4 SLC24A3 ASF1B MELTF LRP12 CDH24 CSRNP3
ZDHHC2 BEST3 ELAVL3 NDC80 KIF1A TRIM67 MNDA CRIP2 ITGA9 CHRNA9 CELF3 FOXA2 TMOD1 NEUROG2 KNTC1 MEIS1 VIM ARHGEF2 IFI27 XCL2 CTNNA2 SERGEF SRP9 CHML DLL3
ACTL6B SLC43A3 ST6GAL2 FMNL2 NR0B2 ANO6 DCHS1 DPY19L1 TMEM154 TFF3 UBE2QL1 PGLYRP4 PDGFC CEP162 ITM2C RBBP8 PRIM1 ANGPT2 CENPV GLCCI1 CRABP1 CBX5 C2CD4B RADX SLC38A1
TSPAN2 KITLG CDC20 SULT1C2 CTTNBP2 SLITRK5 STOX1 LZTS1 HAUS1 CHGA HMGN2 SLIT2 HDAC9 SETBP1 FMN2 STK33 RUNX1 RASD1 CHN2 DNM1 SYN1 GRAMD2A PCDH9 GNG4 NCAM1
PFN2 CALCA ARHGAP25 DBH LPIN1 FRAS1 TPBG CTSS KSR2 FMNL3 XYLT1 EPHA7 RASGEF1B NPC1L1 CHST1 ZNRF1 RBM38 ATP2B4 FRMD3 E2F8 SYNE1 GDAP1 SCNN1A PTTG1 NEURL1
S100A14 NR2F1 OPRK1 RASAL1 PPP1R1C SMPD3 CAMK2B PCGF5 NAV1 HCN3 APOBEC3B CD83 PRSS1 CADPS PRMT8 MARK1 CCL28 NKAIN2 UGT8 DZIP1L SGIP1 ADD2 TRIB2 RHEBL1 CSRP2
GLDN USP1 CACNA2D1 CSPG4 NDST4 SYK SLC6A20 KCNC1 TBC1D1 HRK CKM ZDHHC15 RDX SPRR1A KIRREL2 TENT5A CDHR1 LRRC34 LYPD5 GNB4 SMC6 NKX2-1 ABTB3 CASP8AP2 PRKAB1
STAT6 HEPACAM2 NEURL1B CRIP1 FBXO5 SEZ6 MBIP TMEM61 PTN ADAM22 SLPI PTTG2 BEX1 B3GNT5 SLCO3A1 RORA CXCL1 ROBO1 SYT4 PLA2G12B CPE GPSM2 GAS2L3 SYT13 MICAL1
PLCG2 HOXD11 CALB2 SEMA5B RALYL MIER1 UNC13A TUBGCP3 NPHS1 REEP1 MTURN TNIK FANCA ELAVL4 CHRNB2 POPDC3 HMGB2 LMO4 SCIN PSG9 FGF18 UBE2T CDKN2B DLX5 KIF15
MAD2L1 PGAP1 ESPN ADCYAP1 ALMS1 MRAP2 ARL4C SEMA6D PCNA MSH2 PLEKHG1 BUB1 PLPP2 LAPTM4B CYB5R4 CA8 HMGN3 CDKN1C PSMB8 CPT1C CELF4 PCLO CECR2 NRXN3 VWA5A
B3GLCT CKS1B DPYSL2 ITGB3BP MBNL2 CA10 TUBA1A FANCL RFTN1 B3GNT7 DCDC2 CRTAC1 KCNB2 KLHL14 SYNGR4 NUDT7 QSER1 TAFA5 RUMY2 HOXC9 HOXB7 CRACD KCNIP3 FHL2 PRICKLE2
CELSR3 GRK5 ALOX5 ADGRG1 NLRP1 APOBEC3D LRRN3 TMTC1 PRSS2 PALLD BTG3 SLFN11 KLK11 DCLK1 APBB2 KCNK3 ASXL3 RAPGEF5 TIMELESS MARCKS PDZRN4 S100A6

Set: PMC9414743-NIHMS1797327-supplement-2.xlsx-DEGs-Cluster1 VS Cluster3 DN
Study: PMC9414743
